# cerebellum

Organism: Homo sapiens
Source: Harmonizome dataset GeneRIF Biological Term Annotations
Set type: biological term
Association: gene-biological term associations from literature-supported statements describing functions of genes
Measurement: association by literature curation

A large dorsally projecting part of the brain concerned especially with the coordination of muscles and the maintenance of bodily equilibrium, situated between the brain stem and the back of the cerebrum , and formed in humans of two lateral lobes and a median lobe. (BRENDA Tissue and Enzyme Source Ontology, BTO_0000232)

Genes (117):
- ACP2 (acid phosphatase 2, lysosomal)
- ADAM10 (ADAM metallopeptidase domain 10)
- ADAM8 (ADAM metallopeptidase domain 8)
- ADCYAP1R1 (ADCYAP receptor type I)
- ADORA2A (adenosine A2a receptor)
- AFG3L2 (AFG3 like matrix AAA peptidase subunit 2)
- APP (amyloid beta precursor protein)
- ARHGDIA (Rho GDP dissociation inhibitor alpha)
- ASCL1 (achaete-scute family bHLH transcription factor 1)
- ATN1 (atrophin 1)
- ATXN1 (ataxin 1)
- B2M (beta-2-microglobulin)
- BACE1 (beta-secretase 1)
- BCL2 (BCL2 apoptosis regulator)
- BDNF (brain derived neurotrophic factor)
- BHLHE22 (basic helix-loop-helix family member e22)
- CACNA1A (calcium voltage-gated channel subunit alpha1 A)
- CACNG2 (calcium voltage-gated channel auxiliary subunit gamma 2)
- CACNG3 (calcium voltage-gated channel auxiliary subunit gamma 3)
- CACNG4 (calcium voltage-gated channel auxiliary subunit gamma 4)
- CALB1 (calbindin 1)
- CASP3 (caspase 3)
- CBLN2 (cerebellin 2 precursor)
- CCKBR (cholecystokinin B receptor)
- CCND1 (cyclin D1)
- CCSER1 (coiled-coil serine rich protein 1)
- CDKN2A (cyclin dependent kinase inhibitor 2A)
- CHD4 (chromodomain helicase DNA binding protein 4)
- CHRNA4 (cholinergic receptor nicotinic alpha 4 subunit)
- CHRNA7 (cholinergic receptor nicotinic alpha 7 subunit)
- CHRNB2 (cholinergic receptor nicotinic beta 2 subunit)
- CNR1 (cannabinoid receptor 1)
- CNR2 (cannabinoid receptor 2)
- COMT (catechol-O-methyltransferase)
- CTSD (cathepsin D)
- CTSL (cathepsin L)
- CYP26B1 (cytochrome P450 family 26 subfamily B member 1)
- CYP2U1 (cytochrome P450 family 2 subfamily U member 1)
- DENND2B (DENN domain containing 2B)
- DHCR24 (24-dehydrocholesterol reductase)
- DRD2 (dopamine receptor D2)
- DRD3 (dopamine receptor D3)
- DRD4 (dopamine receptor D4)
- ENO2 (enolase 2)
- F2 (coagulation factor II, thrombin)
- F2R (coagulation factor II thrombin receptor)
- FOS (Fos proto-oncogene, AP-1 transcription factor subunit)
- FOXP2 (forkhead box P2)
- FXN (frataxin)
- GABBR2 (gamma-aminobutyric acid type B receptor subunit 2)
- GABRA1 (gamma-aminobutyric acid type A receptor subunit alpha1)
- GABRA2 (gamma-aminobutyric acid type A receptor subunit alpha2)
- GABRB1 (gamma-aminobutyric acid type A receptor subunit beta1)
- GABRB3 (gamma-aminobutyric acid type A receptor subunit beta3)
- GABRE (gamma-aminobutyric acid type A receptor subunit epsilon)
- GDF3 (growth differentiation factor 3)
- GFAP (glial fibrillary acidic protein)
- GRM1 (glutamate metabotropic receptor 1)
- GRM5 (glutamate metabotropic receptor 5)
- H19 (H19 imprinted maternally expressed transcript)
- HLA-DRB1 (major histocompatibility complex, class II, DR beta 1)
- HTR3A (5-hydroxytryptamine receptor 3A)
- HTR3B (5-hydroxytryptamine receptor 3B)
- IGF2 (insulin like growth factor 2)
- ITPR1 (inositol 1,4,5-trisphosphate receptor type 1)
- KCNK5 (potassium two pore domain channel subfamily K member 5)
- MAPT (microtubule associated protein tau)
- MC1R (melanocortin 1 receptor)
- MFN1 (mitofusin 1)
- MRE11 (MRE11 double strand break repair nuclease)
- MYC (MYC proto-oncogene, bHLH transcription factor)
- MYOD1 (myogenic differentiation 1)
- NCF1 (neutrophil cytosolic factor 1)
- NOS1AP (nitric oxide synthase 1 adaptor protein)
- NPTN (neuroplastin)
- NTRK2 (neurotrophic receptor tyrosine kinase 2)
- OPHN1 (oligophrenin 1)
- PARK7 (Parkinsonism associated deglycase)
- PCDH11X (protocadherin 11 X-linked)
- PCDH11Y (protocadherin 11 Y-linked)
- PCP4 (Purkinje cell protein 4)
- PIK3R5 (phosphoinositide-3-kinase regulatory subunit 5)
- PLP2 (proteolipid protein 2)
- PNPLA6 (patatin like domain 6, lysophospholipase)
- POLG (DNA polymerase gamma, catalytic subunit)
- PRDX1 (peroxiredoxin 1)
- PRNP (prion protein (Kanno blood group))
- PTCH1 (patched 1)
- PTPN11 (protein tyrosine phosphatase non-receptor type 11)
- RBM4 (RNA binding motif protein 4)
- RPS6KA3 (ribosomal protein S6 kinase A3)
- SCT (secretin)
- SCTR (secretin receptor)
- SERPINE2 (serpin family E member 2)
- SHH (sonic hedgehog signaling molecule)
- SLC1A3 (solute carrier family 1 member 3)
- SNCA (synuclein alpha)
- SOX1 (SRY-box transcription factor 1)
- SOX2 (SRY-box transcription factor 2)
- SOX9 (SRY-box transcription factor 9)
- SP1 (Sp1 transcription factor)
- SP3 (Sp3 transcription factor)
- SP4 (Sp4 transcription factor)
- SQSTM1 (sequestosome 1)
- TARDBP (TAR DNA binding protein)
- TBP (TATA-box binding protein)
- TMED10 (transmembrane p24 trafficking protein 10)
- TPH1 (tryptophan hydroxylase 1)
- TPH2 (tryptophan hydroxylase 2)
- TUBB4A (tubulin beta 4A class IVa)
- VIPR1 (vasoactive intestinal peptide receptor 1)
- VIPR2 (vasoactive intestinal peptide receptor 2)
- XKR4 (XK related 4)
- YY1 (YY1 transcription factor)
- ZIC1 (Zic family zinc finger 1)
- ZIC3 (Zic family zinc finger 3)
- ZIC4 (Zic family zinc finger 4)
